Organism: Homo sapiens
Source: KEA3, KinomeScan library
Content: kinases bound by a drug in KINOMEscan assays

Kinases bound (8):
- KIT (KIT proto-oncogene, receptor tyrosine kinase)
- PGFRB
- PGFRA
- MUSK (muscle associated receptor tyrosine kinase)
- CSF1R (colony stimulating factor 1 receptor)
- VGFR2
- FLT3 (fms related receptor tyrosine kinase 3)
- VGFR1

Set: Linifanib
